# congenital disorder of glycosylation Ip

Organism: Caenorhabditis elegans
Source: Alliance of Genome Resources disease annotations
Evidence codes: IEA electronic annotation

A congenital disorder of glycosylation I that is characterized by facial dysmorphism (microcephaly, high forehead, low posterior hairline, strabismus), hypotonia, failure to thrive, intractable seizures, developmental delay, persistent vomiting and gastric bleeding and has material basis in homozygous or compound heterozygous mutation in the ALG11 gene on chromosome 13q14.

Associated genes (1):
- algn-11 (GDP-Man:Man(3)GlcNAc(2)-PP-Dol alpha-1,2-mannosyltransferase): implicated via orthology, IEA based on ALG11 (Hsa)

Identifier: DOID:0080567
Synonyms: ALG11-congenital disorder of glycosylation; CDG1P; congenital disorder of glycosylation 1p; congenital disorder of glycosylation, type 1P; congenital disorder of glycosylation, type Ip
Parent terms: is a congenital disorder of glycosylation type I; is a autosomal recessive disease
